# ZNF222 (zinc finger protein 222)

Organism: Homo sapiens
Source: ChEA3 tissue library, prostate
Content: genes co-expressed with the factor in samples of this tissue

Co-expressed genes (300):
ZNF77, RP11-762I7.5, MSANTD3-TMEFF1, BFSP1, NUBP1, CHURC1-FNTB, CUTC, SPINK4, PSME1, AURKC, S100A6, COX7A1, WASHC3, KRT83, BIRC7, SNCG, FABP4, AC002985.3, PSD, MYL6, HAND1, MAMSTR, CIDEA, EGFL6, CES5A,
DNAAF11, NT5C3AP1, CTD-2026G22.1, RP11-578F21.6, RHOXF1, TSKS, CTD-2587H24.4, DEFB124, LGALS12, TBX20, RIT2, CTD-2528L19.4, RBM34, SEL1L2, XPNPEP2, SLC5A7, SLC39A12, HAS1, ZNF143, RP5-874C20.8, MAT2B, AC084219.2, PPP1R14A, IL13, BTBD16,
LRRC23, RP3-369A17.6, CEACAM21, EIF1, DYRK4, FXYD6-FXYD2, SLN, CES1P1, HCST, NPAS1, TULP2, TDRD7, CASR, ZNF833P, WDR49, GSTM1, TOR1AIP1, SIRAL1, ANGPTL5, VIP, SYN1, ZIM2, SNX31, BCO1, MROH2A,
ZNF622, ARPC4-TTLL3, TH, RP11-244E17.1, COX7A2, SDCBP, PRR29, PTGS1, TSNAXIP1, SLC13A2, SLC6A12, CTC-260E6.2, GLT1D1, RNFT1, ART5, PTS, AC002310.11, TNNI2, NSMCE1, RASGEF1C, GFRA3, NR1H4, RHOA, PSMB7, ECSCR,
TAC1, ATP13A4, SPAG7, SYS1-DBNDD2, THYN1, IGLV8-61, INMT-MINDY4, DRC10, VASP, WDR25, HTATIP2, EVPLL, ZNF410, DYNC1I1, PMM1, TNNT3, CH17-224D4.2, ODAD4, PKD2L1, AC008074.1, SHD, ATOX1, PPP1R36, SELENOS, PLAAT5,
SNRPD2, RTF2, TMEM258, MRPS22, PIWIL4, AOC4P, MYOZ1, GAL3ST1, REM1, RNF25, GRIN3B, NOP10, PKIG, HELQ, NYAP1, RUNDC3B, BATF, RIOK2, SMIM26, SLC35D2, ZNF223, LAMTOR2, METTL4, CSNK1A1P1, ZHX1-C8orf76,
SH3GL1P3, COPS2, PRIMPOL, STX4, HSPA12B, NOAZFP, KAT5, SAAL1, AIMP1, OPTN, ABI3, SKAP1, PMF1-BGLAP, RARRES2, CCDC178, NSMCE4A, POP5, GAP43, CLU, RIBC1, SLC9B2, ZNF202, TEK, ZNF285, HS3ST6,
RBP1, RAP1A, C19orf38, INTS14, CAMLG, INTS9, CRB2, PARD6A, MYO18B, DNAAF19, CD81, TMEM219, ELP3, P2RX6, ARMCX1, TRAPPC2B, BMS1P16, RMC1, DDX47, DCTN2, RP11-680H20.1, TRAPPC1, RTN2, NCAPH2, ZNF34,
PRDX5, TXNL4B, SGF29, CCDC102A, CDKN2AIP, MMP1, RABAC1, ZBTB14, GNA14, BCCIP, LENG1, ZNF576, THAP9, TRMT61B, TCEA2, RPL35AP21, MBIP, NFKB1, ADCY8, DNAJA2, MTM1, ZNF112, IL34, PSG9, KCNIP1,
PRPH, RP1-181J22.1, RP11-407P2.1, MRPL53, MMRN1, MTCP1, MYL12AP1, ZNF45, RPL5P28, NPM1P19, RPL17P26, SLC2A8, RP11-575G13.2, UQCR10, TNNT2, RPS16, NGDN, TBX4, RPL21P120, C17orf58, RPL7P38, FTLP5, GAPDHP14, RP11-30K9.1, RPL11P5,
ZFYVE21, SEZ6L, RP11-734J24.1, NOP56P1, RPL3P10, RP11-173E2.1, RP3-399J4.2, OCEL1, RPL15P2, LCA5, COP1, GEM, MYL12BP1, ANKRD27, FTLP2, GAPDHP31, AC004692.5, ALKBH8, IGSF23, EIF4A2P4, BLVRB, ALG1L1P, RPL7P59, USP28, RP11-114F3.2,
SAE1, PGDP1, RPL9P18, RPL17P2, RP1-101K10.4, RP11-193E15.4, ARPC3P5, RAB11AP1, RP11-686D22.7, RP11-123J14.1, ATP5PBP6, RPL17P33, AKR1B1P7, ST13P19, RSL1D1, FTLP15, HNRNPA1P24, PSMC1P9, RP11-793I11.1, PITPNB, RP11-606P2.1, ZNF705B, COLEC10, THAP1, OR4C46
